GO term: muscle filament sliding
Species: Mus musculus
Database: Gene Ontology annotations
Description: The sliding of actin thin filaments and myosin thick filaments past each other in muscle contraction. This involves a process of interaction of myosin located on a thick filament with actin located on a thin filament. During this process ATP is split and forces are generated.
Identifier: GO:0030049
Parent terms: is a actin-myosin filament sliding; part of muscle contraction
Aspect: biological process
Evidence codes: IBA biological aspect of ancestor; IEA electronic annotation; ISO sequence orthology; ISS sequence or structural similarity; NAS non-traceable author statement; TAS traceable author statement

Genes annotated directly (12):
- Tnnt2 (troponin T2, cardiac): involved in, NAS PMID:31954841; ISS; ISO
- Myl6 (myosin, light polypeptide 6, alkali, smooth muscle and non-muscle): involved in, TAS PMID:2304459; IEA
- Myh6 (myosin, heavy polypeptide 6, cardiac muscle, alpha): involved in, IEA; ISO
- Myl6b (myosin, light polypeptide 6B): involved in, TAS PMID:2304459; IEA
- Myh7 (myosin, heavy polypeptide 7, cardiac muscle, beta): involved in, IBA; IEA; ISO
- Tnnc1 (troponin C, cardiac/slow skeletal): involved in, NAS PMID:31954841
- Tpm1 (tropomyosin 1, alpha): involved in, ISO
- Myl4 (myosin, light polypeptide 4): involved in, IEA
- Tnni3 (troponin I, cardiac 3): involved in, NAS PMID:31954841
- Myl3 (myosin, light polypeptide 3): involved in, IEA
- Myh8 (myosin, heavy polypeptide 8, skeletal muscle, perinatal): involved in, IEA; ISO
- Myl1 (myosin, light polypeptide 1): involved in, IEA

Complexes and other annotated entities (1):
- Cardiac troponin complex: involved in, NAS PMID:31954841
